19010930-Table1
Homo sapiens, Harmonizome dataset GeneSigDB Published Gene Signatures

Study: PMID:19010930
Link: http://genesigdb.org/genesigdb/signaturedetail.jsp?signatureId=19010930-Table1
Set type: PubMedID
Association: gene-PubMedID associations by PubMedID of publication reporting gene signature
Measurement: association by data aggregation

Genes (12):
- HOXA3 (homeobox A3)
- SLC6A3 (solute carrier family 6 member 3)
- AGAP2 (ArfGAP with GTPase domain, ankyrin repeat and PH domain 2)
- SULF2 (sulfatase 2)
- ZNF569 (zinc finger protein 569)
- TG (thyroglobulin)
- ARFGEF2 (ARF guanine nucleotide exchange factor 2)
- PPM1E (protein phosphatase, Mg2+/Mn2+ dependent 1E)
- RIMS2 (regulating synaptic membrane exocytosis 2)
- NCOA6 (nuclear receptor coactivator 6)
- THBS3 (thrombospondin 3)
- ZFP64 (ZFP64 zinc finger protein)
